Organism: Mus musculus
Source: TransmiR v3, ChIP-seq

Level 1: binding at a predicted promoter (1):
mmu-mir-101c

Transcription factor: Acaa2 (acetyl-CoA acyltransferase 2)
